SECOBARBITAL SODIUM
Homo sapiens, DGIdb

Targets (16):
- GABRA1 (gamma-aminobutyric acid type A receptor subunit alpha1): positive modulator; ChEMBL
- GABRA2 (gamma-aminobutyric acid type A receptor subunit alpha2): positive modulator; ChEMBL
- GABRA3 (gamma-aminobutyric acid type A receptor subunit alpha3): positive modulator; ChEMBL
- GABRA4 (gamma-aminobutyric acid type A receptor subunit alpha4): positive modulator; ChEMBL
- GABRA5 (gamma-aminobutyric acid type A receptor subunit alpha5): positive modulator; ChEMBL
- GABRA6 (gamma-aminobutyric acid type A receptor subunit alpha6): positive modulator; ChEMBL
- GABRB1 (gamma-aminobutyric acid type A receptor subunit beta1): positive modulator; ChEMBL
- GABRB2 (gamma-aminobutyric acid type A receptor subunit beta2): positive modulator; ChEMBL
- GABRB3 (gamma-aminobutyric acid type A receptor subunit beta3): positive modulator; ChEMBL
- GABRD (gamma-aminobutyric acid type A receptor subunit delta): positive modulator; ChEMBL
- GABRE (gamma-aminobutyric acid type A receptor subunit epsilon): positive modulator; ChEMBL
- GABRG1 (gamma-aminobutyric acid type A receptor subunit gamma1): positive modulator; ChEMBL
- GABRG2 (gamma-aminobutyric acid type A receptor subunit gamma2): positive modulator; ChEMBL
- GABRG3 (gamma-aminobutyric acid type A receptor subunit gamma3): positive modulator; ChEMBL
- GABRP (gamma-aminobutyric acid type A receptor subunit pi): positive modulator; ChEMBL
- GABRQ (gamma-aminobutyric acid type A receptor subunit theta): positive modulator; ChEMBL
